# relaxation of vascular associated smooth muscle

Organism: Canis lupus familiaris
Source: Gene Ontology annotations
Aspect: biological process
Evidence codes: IEA electronic annotation; ISA sequence alignment

A negative regulation of smooth muscle contraction resulting in relaxation of vascular smooth muscle. The relaxation is mediated by a decrease in the phosphorylation state of myosin light chain. This can be achieved by removal of calcium from the cytoplasm to the sarcoplasmic reticulum lumen through the action of Ca2+ ATPases leading to a decrease myosin light chain kinase activity, and through calcium-independent pathways leading to a increase in myosin light chain phosphatase activity.

Genes annotated directly (3):
- INS (insulin): involved in, IEA
- KCNMA1 (potassium calcium-activated channel subfamily M alpha 1): involved in, ISA PMID:8973172
- RGS2 (regulator of G protein signaling 2): involved in, IEA

Identifier: GO:0060087
Synonyms: relaxation of vascular smooth muscle; vascular smooth muscle relaxation
Parent terms: is a relaxation of smooth muscle; is a negative regulation of smooth muscle contraction; part of vasodilation
